intrahepatic bile duct
Danio rerio, ZFIN single-gene phenotypes, by affected structure or process

Duct that collects bile from the bile ductules and connects to the extrahepatic bile duct.

Identifier: ZFA:0005169
Parent terms: is a anatomical entity; is a digestive system duct; part of liver
Child terms with annotated genes: intrahepatic bile duct epithelial cell (4)
Aspect: zebrafish anatomy

Genes whose perturbation gives this phenotype (39):
- add3a (adducin 3 (gamma) a): (decreased length) TL + MO2-add3a + MO3-add3a ZDB-PUB-160816-1; (decreased length) add3a<sa819/sa819> ZDB-PUB-160816-1
- ahcy (adenosylhomocysteinase): (decreased branchiness) ahcy<p14nb> ZDB-PUB-110221-11
- arf6a (ARF GTPase 6a): (decreased amount) gz15Tg; um14Tg + MO2-arf6a ZDB-PUB-150918-5
- arf6b (ARF GTPase 6b): (decreased amount) gz15Tg; um14Tg + MO2-arf6b ZDB-PUB-150918-5
- atp6ap1b (ATPase H+ transporting accessory protein 1b): (distended) atp6ap1b<hi112Tg/hi112Tg> ZDB-PUB-120404-16; (decreased amount) atp6ap1b<hi112Tg/hi112Tg> ZDB-PUB-120404-16
- atp6ap2 (ATPase H+ transporting accessory protein 2): (cytoplasm composition) atp6ap2<p250/p250> (AB/TU) ZDB-PUB-120404-16; (smooth endoplasmic reticulum dilated) atp6ap2<p250/p250> (AB/TU) ZDB-PUB-120404-16; (increased accumulation intrahepatic bile duct vesicle) atp6ap2<p250/p250> (AB/TU) ZDB-PUB-120404-16; 4 more
- atp6v0d1 (ATPase H+ transporting V0 subunit d1): (distended) atp6v0d1<hi2188bTg/hi2188bTg> ZDB-PUB-120404-16; (decreased amount) atp6v0d1<hi2188bTg/hi2188bTg> ZDB-PUB-120404-16
- atp6v1aa (ATPase H+ transporting V1 subunit Aa): (distended) WT + MO3-atp6v1aa ZDB-PUB-120404-16; (decreased amount) WT + MO3-atp6v1aa ZDB-PUB-120404-16; (decreased amount) WT + MO2-atp6v1aa ZDB-PUB-120404-16; 1 more
- cay: (separated from intrahepatic bile duct) cay<p252/p252> (AB/TU) ZDB-PUB-120404-16; (decreased amount) cay<p252/p252> (AB/TU) ZDB-PUB-120404-16; (decreased length) cay<p252/p252> (AB/TU) ZDB-PUB-120404-16
- cldn15lb (claudin 15-like b): (decreased length) cldn15lb<fh290/fh290>; um14Tg ZDB-PUB-111111-8; (epithelial cell disorganized) cldn15lb<fh290/fh290>; um14Tg ZDB-PUB-111111-8; (dilated) cldn15lb<fh290/fh290>; um14Tg ZDB-PUB-111111-8
- dnmt1 (DNA methyltransferase 1): (decreased branchiness) TL + MO5-dnmt1 + MO6-dnmt1 ZDB-PUB-110221-11
- furinb (furin, paired basic amino acid cleaving enzyme b): (epithelial tube morphogenesis decreased process quality) furinb<s741/s741>; um14Tg/um14Tg ZDB-PUB-220827-35; (epithelial tube morphogenesis decreased process quality) furinb<s741/s741> ZDB-PUB-220827-35
- gpc1a (glypican 1a): (decreased functionality) TL + MO1-gpc1a ZDB-PUB-130131-16; (decreased functionality) TL + MO2-gpc1a ZDB-PUB-130131-16
- hhex (hematopoietically expressed homeobox): (intestine lumen mislocalised) hhex<zju16/zju16>; zf3097Tg ZDB-PUB-181115-13; (intestine lumen mislocalised) hhex<zju16/zju16> ZDB-PUB-181115-13
- hnf1ba (HNF1 homeobox Ba): (dilated) hnf1ba<hi2169Tg/hi2169Tg> ZDB-PUB-041004-5; (hypoplastic) hnf1ba<hi2169Tg/hi2169Tg> ZDB-PUB-041004-5; (decreased length) hnf1ba<hi2169Tg/hi2169Tg> ZDB-PUB-041004-5
- id2a (inhibitor of DNA binding 2a): (decreased branchiness) gz15Tg; um14Tg + MO1-id2a ZDB-PUB-150530-4; (aggregated) gz15Tg; um14Tg + MO1-id2a ZDB-PUB-150530-4
- jag1a (jagged canonical Notch ligand 1a): (sparse) AB + MO6-jag1a ZDB-PUB-230601-32; (decreased amount) AB + MO7-jag1a ZDB-PUB-230601-32; (sparse) AB + MO7-jag1a ZDB-PUB-230601-32; 1 more
- jag1b (jagged canonical Notch ligand 1b): (sparse) AB + MO3-jag1b ZDB-PUB-230601-32; (decreased amount) AB + MO3-jag1b ZDB-PUB-230601-32; (decreased amount) AB + MO9-jag1b ZDB-PUB-230601-32; 1 more
- kif3b (kinesin family member 3B): (decreased functionality) WT + CRISPR1-kif3b ZDB-PUB-210831-5
- mpi (mannose phosphate isomerase): (morphology) mpi<mss7/+> ZDB-PUB-190425-15; (morphology) mss4Tg; um14Tg + MO1-mpi ZDB-PUB-190425-15; (dilated) mss4Tg; um14Tg + MO1-mpi ZDB-PUB-190425-15
- mtm1 (myotubularin 1): (dilated) mtm1<zf711/zf711> ZDB-PUB-230726-37; (decreased branchiness) mtm1<zf711/zf711> ZDB-PUB-230726-37
- nckap1l (NCK associated protein 1 like): (regulation of morphogenesis of a branching structure decreased spatial extent of a process) nckap1l<lri35/lri35>; um14Tg ZDB-PUB-210320-10; (spatial pattern) nckap1l<lri35/lri35>; um14Tg ZDB-PUB-210320-10; (increased thickness) nckap1l<lri35/lri35>; um14Tg ZDB-PUB-210320-10; 1 more
- onecut1 (one cut homeobox 1): (distributed) WT + MO2-onecut1 ZDB-PUB-041004-5; (distributed) WT + MO1-onecut1 ZDB-PUB-041004-5; (decreased thickness) WT + MO2-onecut1 ZDB-PUB-041004-5; 5 more
- pcnt (pericentrin): (decreased functionality) WT + CRISPR2-pcnt ZDB-PUB-210831-5
- pkd1l1 (polycystin 1 like 1, transient receptor potential channel interacting): (spatial pattern) pkd1l1<hsc117/hsc117> (AB) ZDB-PUB-230907-67; (decreased length) pkd1l1<hsc117/hsc117> (AB) ZDB-PUB-230907-67
- prickle1a (prickle homolog 1a): (cell decreased amount) WT + MO4-prickle1a ZDB-PUB-110119-7
- rargb (retinoic acid receptor, gamma b): (cell body increased size) um14Tg + MO1-rargb ZDB-PUB-120928-22; (morphology) um14Tg + MO1-rargb ZDB-PUB-120928-22; (decreased branchiness) um14Tg + MO1-rargb ZDB-PUB-120928-22
- rou: (decreased amount) rou<p251/p251> (AB/TU) ZDB-PUB-120404-16; (cell absent) rou<p251/p251> (AB/TU) ZDB-PUB-120404-16
- sav1 (salvador family WW domain containing protein 1): (morphology) sav1<mw95/mw95> ZDB-PUB-200524-5; (increased diameter) sav1<mw95/mw95> ZDB-PUB-200524-5
- slx4 (SLX4 structure-specific endonuclease subunit homolog (S. cerevisiae)): (absent) slx4<p317/p317> ZDB-PUB-150508-10
- snapc2 (small nuclear RNA activating complex, polypeptide 2): (degenerate) um14Tg + MO1-snapc2 ZDB-PUB-120111-24; (absent) um14Tg + MO1-snapc2 ZDB-PUB-120111-24
- snapc4 (small nuclear RNA activating complex, polypeptide 4): (unbranched) snapc4<s445/s445>; s843Tg ZDB-PUB-120111-24; (degenerate) snapc4<s445/s445>; s843Tg ZDB-PUB-120111-24; (hypoplastic) snapc4<s445/s445>; um14Tg ZDB-PUB-120111-24; 6 more
- sox9b (SRY-box transcription factor 9b): (malformed) sox9b<fh313/fh313> ZDB-PUB-120430-10; (morphology) sox9b<fh313/fh313> ZDB-PUB-120702-40
- stk3 (serine/threonine kinase 3 (STE20 homolog, yeast)): (morphology) stk3<mw96/mw96> ZDB-PUB-200524-5
- ttc17 (tetratricopeptide repeat domain 17): (decreased functionality) WT + CRISPR1-ttc17 ZDB-PUB-210831-5
- vipas39 (VPS33B interacting protein, apical-basolateral polarity regulator, spe-39 homolog): (decreased amount) AB + MO1-vipas39 ZDB-PUB-100302-23; (decreased amount) AB + MO2-vipas39 ZDB-PUB-100302-23
- vps33b (VPS33B late endosome and lysosome associated): (decreased amount) WT + MO2-vps33b ZDB-PUB-051116-1; (sparse) WT + MO2-vps33b ZDB-PUB-051116-1
- vps51 (VPS51 subunit of GARP complex): (decreased amount) vps51<p9emcf/p9emcf> ZDB-PUB-060412-3
- zeb2b (zinc finger E-box binding homeobox 2b): (decreased length) WT + MO3-zeb2b ZDB-PUB-110316-9; (bile ductule decreased amount) WT + MO3-zeb2b ZDB-PUB-110316-9; (bile ductule decreased amount) WT + MO4-zeb2b ZDB-PUB-110316-9; 1 more

Further genes annotated to more specific terms (1):
- dact2 (dishevelled binding antagonist of beta catenin 2)
